hsa-miR-145
Homo sapiens, Harmonizome dataset TargetScan Predicted Nonconserved microRNA Targets

Link: http://www.targetscan.org/cgi-bin/targetscan/vert_70/targetscan.cgi?mirg=hsa-miR-145
Set type: microRNA
Association: target gene-microRNA associations predicted using nonconserved miRNA seed sequences
Measurement: association by computational motif search

Genes (344):
NEGR1, HECW2, TPM3, PLXNA4, COMMD9, IFNGR2, CHAC2, TXNDC9, NAIP, RAD51B, DDX31, BNIP3, CPED1, NOTO, ZNF626, RINT1, EAPP, DENND10, SLC38A11, DDC, SPMIP9, IFT56, GORASP2, UMODL1, COMMD5,
EIF3J, C1orf56, FBXL4, WDR20, GJA3, DIRC1, ZNF543, TMEM184A, AKAP9, HTR1F, FARP1, SLC25A31, ADAM28, PLA2R1, MON2, HEY1, UVRAG, TMEM33, ABCE1, CPLX4, PRELID3B, HS3ST4, H2AC12, R3HDM2, EML5,
ITLN2, TMCC3, PHKB, ABL2, ENKUR, PTGR2, KCNA4, PCSK5, KYAT3, RNF186, BLOC1S6, SRSF12, RNF207, UFM1, SAXO6, ALYREF, KCNK1, OSBPL1A, LRAT, XIRP2, RGL1, MPLKIP, DALRD3, ZNF114, TARS3,
TPR, TFEC, PUS10, UBR7, PLEKHA8, WDR72, NRCAM, GPHA2, CLK4, TNFSF15, CTDSP2, B3GLCT, CIBAR1, SLC24A4, TDRD6, IFI30, ACOX3, TP53I3, BZW1, FAM110C, TMEM215, IMP3, SPAG17, TM7SF3, PTPN22,
VWA5A, TMEM41B, KIF16B, TMPRSS11B, PACC1, PPM1L, RANBP2, CLEC4G, SERP1, DCTN5, MOCS2, WNT16, FOXD4, GCNT4, CDY1, PBK, ZNF106, UBN2, NSUN4, SCN2A, ACADSB, PPP4R4, RCAN3, CNTLN, AKR1B1,
CDY1B, RUFY2, GPD2, CCL28, ELP1, GCSH, WBP2, TBC1D30, LILRB1, VCPIP1, SLC26A7, CCDC39, TNFRSF10A, SLC26A9, TMEM9B, PRR29, RETREG2, PAK5, TCAIM, BIRC2, FOXD4L1, GOLM1, SIRT5, COL6A5, DAW1,
DYNLT5, LMOD3, RIN1, C5AR1, PRKDC, F11, CD1D, TRMT2B, ATP8B4, DTX4, OTOGL, H2BC18, ENHO, CDK15, HYCC2, EID2B, LAMP2, NUDT9, TMEM139, ZKSCAN2, FOXE1, TECPR2, RAD23B, ZBTB2, HMGCR,
ODAD4, CD109, ELOVL4, CLASP2, NAT9, TMEM52B, ST6GALNAC3, G3BP1, LRG1, TMEM42, TGFBR1, TJP1, SLC52A1, ZNF711, ACAD8, GORAB, ZFP36, AGMAT, PRDM2, CCDC186, ZFAND5, FAM3C, TATDN3, ABHD17B, SLC39A8,
PMAIP1, ARHGEF39, TAT, RER1, VDR, FUCA2, TMEM255A, MZT1, IYD, KLF3, PCBD2, SUCLG1, GFOD1, HTR2C, ARID4B, PRPF38A, LMBRD2, NLN, CDKAL1, ZSCAN22, USP38, BPIFB4, GPI, SHTN1, KDM2B,
ADI1, MIOS, MCM9, SYNJ2BP-COX16, EMILIN2, PYROXD1, GATAD1, MMAA, WASHC2A, WASHC2C, SLC26A2, HMGCLL1, DFFB, HEPHL1, RGPD5, MRC1, UNC119B, IL33, CRP, RGPD6, ZNF398, ALS2, COX16, RGPD4, TOMM22,
TRAM1, RGPD8, MAGOHB, CSRNP2, MBTD1, PTBP3, TMA16, PEX2, HTATSF1, MYSM1, NRG4, CCER1, ZNF396, NDUFB5, CWC22, XAGE5, NCEH1, GCSAML, ADRA1A, FAHD1, PRLR, SLC67A2, LILRB2, SLC5A6, HOMER2,
CCDC142, CMTM8, QKI, P2RX7, PARP8, MYCT1, CRTC3, KRTAP5-8, ARL11, VPS37C, SH3BP2, PHF20L1, MPEG1, CRYBG1, GALR1, ZNF331, ALDH5A1, VMA12, PDE8A, CARD14, ZNF830, GM2A, FKTN, PGGT1B, LRCH2,
VEZF1, SHISA3, IL11, ATL1, FAM222B, LPXN, MEIOC, GTPBP8, KCNMB4, PAK1, GPR137C, TRIM65, TXNL4B, BCL10, MAPK4, GRIN2B, CREB3L2, CCL25, CYRIA, ACTR3, NUDT1, BTBD7, ZDHHC7, SAMD12, SS18,
SH2D4A, SLC25A25, RPS20, SRD5A2, CCDC59, CHRNA3, HBEGF, NDUFC2, NARS2, SH3TC2, RPL32, RIPPLY1, WNK3, RFX2, TRPM2, EXOSC3, OR56B1, ANKRD42, PTGR3
